Organism: Canis lupus familiaris
Source: Gene Ontology annotations
Aspect: biological process
Evidence codes: IEA electronic annotation

Genes annotated directly (1):
- TRPV4 (transient receptor potential cation channel subfamily V member 4): involved in, IEA

GO term: positive regulation of macrophage inflammatory protein 1 alpha production
Any process that activates or increases the frequency, rate, or extent of production of macrophage inflammatory protein 1 alpha.
Identifier: GO:0071642
Synonyms: positive regulation of CCL3 production; positive regulation of chemokine (C-C motif) ligand 3 production; positive regulation of MIP-1a production
Parent terms: is a positive regulation of chemokine production; is a regulation of macrophage inflammatory protein 1 alpha production
Regulates: positively regulates macrophage inflammatory protein-1 alpha production
